# dementia

Organism: Homo sapiens
Source: Harmonizome dataset GWASdb SNP-Disease Associations
Set type: disease
Association: gene-disease associations by manual GWAS curation
Measurement: genetic association by data aggregation from genome-wide association and other genetic association studies

An acquired organic mental disorder with loss of intellectual abilities of sufficient severity to interfere with social or occupational functioning. The dysfunction is multifaceted and involves memory, behavior, personality, judgment, attention, spatial relations, language, abstract thought, and other executive functions. The intellectual decline is usually progressive, and initially spares the level of consciousness. (Experimental Factor Ontology, EFO_0003862)

Genes (1642):
TOMM40, APOC1, NECTIN2, MYRF, MCM8, TMEM150B, APOE, FADS1, TMEM106B, UIMC1, MEIOC, CLU, CR1, GPC6, FADS2, NKAIN2, SLC8A1, HELQ, PRIM1, BRSK1, MDGA2, NALCN, SPARC, ELOVL2, GRIK2,
SETBP1, PDE4D, HRH4, RAB3IL1, CSMD1, KIF26B, ABCA7, RHBDL2, EXOC3L2, PTN, MAP7, PRRC2A, FLJ45872, EFTUD2, NXPH1, LIN28B, PRR11, C9orf72, TMPRSS9, RSPO3, WNT16, GRIN2B, ADRA1A, ST3GAL1, NAV2,
TMEM132D, MACROD2, CCDC6, FAM3C, ZNF483, QSOX1, SGCA, BAALC, SLIT2, PRKN, PDE3A, ASH2L, ANKS1A, SORL1, PDXDC1, ZNF626, PRICKLE2, MS4A6A, TLK1, MOB3B, NPAS3, PPP1R37, TMCC2, N4BP2, STX8,
CACNB4, DBF4B, BCL3, RFX8, RBBP5, PTK2B, RXRG, IFIH1, AATF, SNTG1, SKOR2, DSP, CNTN2, POLG, PCMTD1, PXDNL, HMGA2, CNBD1, TRIM67, FNDC4, TREM2, DAB1, BCAM, PCDH11X, STK32B,
RASGRF2, SYCP2L, BCAS3, ADAM18, MSRB3, CD2AP, TRPC4AP, BZW2, SPON1, SYK, GAB2, TDRD3, CCDC85A, FRMD4A, MTHFD1L, CASS4, EDEM2, ZCWPW1, CPED1, EXO1, TCF4, NLRP11, CACNA1G, F5, EPHB1,
CYP19A1, GLIS3, GABBR2, GNL3, NKPD1, SLC24A4, CRTC1, FERMT2, LOC100128714, ANKRD55, CTNNA2, BEGAIN, PDE7B, SAP30L, CELF1, TRIM66, LIPK, CELF2, LOC643542, NEGR1, CLMN, MYO16, RBM6, LHFPL6, PICALM,
PVR, METAP1D, ZNF292, TGM6, KLHDC8B, FTO, EMSY, MGST2, CRADD, NUSAP1, KDM3B, GCFC2, PHF21A, FMN2, NDUFAF6, SP6, KPNA3, ASTN2, MOBP, EMC1, UPP2, EEFSEC, AKT3, MS4A4E, WIF1,
PALM2AKAP2, WDR41, AFF1, OLFM2, EFNA5, LRP1B, CYCS, BANP, PNP, RPSAP52, SLC4A8, ADGRA2, SLC14A2, ECE2, F13A1, GABRG3, PPP1R3B, SPPL2A, DPP4, FBXW8, TRIP4, SCIMP, VAT1L, ANO4, LTBP2,
SLC16A7, SPOCK1, UNC5C, ST18, EXOC4, DCHS2, SLC44A4, FRMD6, PARVB, TLE4, CADPS2, BOK, VSNL1, AP2A2, SHB, CDH4, PLPP4, SIMC1, LRAT, CLPTM1, PRUNE2, ARHGAP20, ACKR1, NCS1, SQSTM1,
CLEC16A, COL18A1, GLYATL3, RORA, LUZP2, MEGF10, DMXL1, PRRC2C, CCDC83, VPS13B, BIN1, MPZL1, HECW1, CSMD2, ELMO1, ATXN7L1, FARP1, TACR3, SLC1A7, CCDC134, USP13, SLC35F1, ZNF536, CDC45, LOC100379224,
NCR2, TDRD10, TRAF3IP2-AS1, CNTN5, LOC390956, TTC27, ADCY8, RELN, MROH8, SLC4A1AP, ZBP1, LIMS2, DNAH11, MPP7, SLC44A5, B3GALNT1, IQCH, FLJ32955, KIRREL3, PLEKHG1, CAMK4, LIPC, SLC9A9, CIT, PLXNA4,
FMNL2, SGCD, APOC4, UTP20, CD93, ADAMTS9-AS2, CDON, GATAD2B, CUBN, DYNC1H1, UNC13C, DSCAML1, MAGI2, PROP1, AR, DUSP16, IL6R, STX2, HTR4, CDH20, HPCAL1, EML1, EPHA1, PITPNC1, AGAP1,
SLC39A1, STK24, ADCK1, KCNQ3, AKAP6, SELP, COL14A1, CYP7B1, CFAP45, GDA, AGBL4, DOK5, RIN3, EPB41L2, ZFHX4, LOC343052, DENND4B, SGIP1, ZNF320, LINC03122, PAK2, MDK, STUM, DIAPH3, ANTXR1,
GPM6A, PCNX1, POLN, GMDS, RNF44, CLVS1, RPN2, ERBB4, PIWIL1, MGST3, ARSB, NKX2-1, SLC2A9, RBFOX1, FIG4, CLSTN2, PITRM1, PHLPP2, BASP1-AS1, STK11, CHD6, NME9, PROX1-AS1, ZNF224, DIP2C,
RSPO2, ADGRG1, NAV1, USP35, ZNF197, OSBPL10, CRLS1, RMDN2, RELB, CORT, SLC28A1, UTS2B, DISC1, NCAM1, EFR3A, LOC400794, ABCA1, CNTNAP2, MAL2, COL27A1, KCNMA1, CPNE8, ARMC9, NRXN3, ST3GAL3,
SREBF2, BANK1, CMTM8, TPRXL, ACOXL, TBC1D22A, MARCHF10, GEMIN7, XKR4, VCAN, LRP1, RASSF5, LINC03033, NXN, PTK2, PSMF1, DLGAP2, DAPP1, PPP1R11, RNFT2, SLCO3A1, MS4A2, MLF2, SLC6A17, ADAMTS9,
SH3PXD2A, OPCML, TRPM7, GID8, PRDM5, RASGRP4, MAGI1, CACNA2D3, MCUB, CYP4F11, SLC25A45, GALNT17, NRG3, PLD5, COL4A4, SLC12A8, LRRC20, SEMA5A, TNRC6C, SAMSN1, BNIP2, TRIM15, MS4A4A, CDHR1, DDR2,
DOCK1, TANC2, ELAVL4, N4BP2L2, CERS3, WDR88, NHLRC2, TIMP2, IL34, NCOR2, ITPRID1, ZNF608, FYB2, GALNS, LRRC39, ASCC3, BRMS1L, TESC, SASH1, HDDC2, EYA1, ATP6V0A4, TNR, CASP6, PLEKHM1,
EGFLAM, MAPT, SCN2A, EPB41L3, CTTNBP2, GRM1, ARHGEF38, RGS12, ZNF385D, CPS1, BICRAL, TAS1R2, PRKCE, TSBP1, PPFIA4, BCAR1, PPM1B, AEN, ITPR3, SHISAL2A, TMCO5B, DCC, SPP2, CTNNA3, DBT,
CFAP57, AK5, NCKAP5, RYR2, ZRANB1, ATP8B1, CASQ1, ITPR2, SELENBP1, TENM4, IQGAP2, RAB5B, PAK1, DYNC2H1, CDKAL1, ADRB2, RPS6KA2, EFCAB14, PPP1R14C, CAP2, ADAMTS6, PTPRT, CDH9, SGCZ, XYLT1,
SLC25A14, FER1L4, DGCR8, CREB3L1, KANSL1, AMPH, NEDD9, ARMC3, IPO13, RALGAPA1, LRIT2, ZNF385B, SEMA5B, WDR1, TEX38, TANGO2, L3MBTL4, EPAS1, SCN3A, FOXN3, RFX2, POTEA, WWC1, SORCS2, ARHGAP27,
PDCD11, THSD7A, C4orf17, PAK5, SCEL, FLJ33534, OTUD7A, PIEZO2, ABCC10, TAF5, STAT6, DAZAP1, PTPRD, ESRRB, ACSL4, LTBP1, CYB561, BMP5, CCN4, CDH13, CD86, ACTN1, SIM2, LOC729911, RANBP1,
MEGF11, ATP5MK, REPS1, GRK6, FRMD8, ZFYVE28, DLGAP1, MAN1A1, STK38L, SFRP2, CALHM2, TMEM14A, AUTS2, MICAL2, BCL9, TNFSF13B, FGF12, MADD, TBX15, ATP2B2, WIPI2, KCNV2, FHDC1, LRRC41, HEPH,
GSTZ1, AOAH, CAPN13, TRMT13, ZDHHC8, DEFB122, COPA, PPRC1, AKAP10, DEPTOR, OPN5, CDH8, ATP8A1, ZNF124, MRM3, PGR, BRINP3, SCFD2, SLC13A1, POMT2, GALP, TEAD1, CBLC, B3GLCT, MS4A3,
DSCAM, GRIA4, CR2, CRHR1, IL16, HTRA1, TENM2, NAP1L1, ZNF257, KIF16B, ERGIC3, GPR137B, SASS6, TMEM132C, PREX2, CACNA1C, LOC285692, CD8A, RAPGEF4, INTS9, ZNF408, CFAP43, EFL1, CSMD3, ZNRD2,
SMAD3, BPIFB3, CWF19L2, BMPR1B, GARIN1B, CBLB, TXNDC11, DPP9, MEIOB, PLBD1, FHIT, TNK1, GRAMD1B, COL23A1, TTC23, NCSTN, ANK1, CACNA1E, PLEKHA7, HAS2, SHISA9, SORCS1, CARMN, MAML2, CCDC73,
NDP, AFG1L, SHCBP1, DNER, RP9P, SYT9, LOC253573, NDUFV3, UNC79, ANK2, CRAT, WDR33, SEMA6D, ARHGAP24, HIPK1, GLOD4, CYP4F12, IL1RAPL1, MIPEPP3, DLEU7, FAXC, FZD3, MLN, CNTFR, MEIS1,
RBFOX3, ABTB2, TAP1, PLEKHG5, DDX10, DDAH1, LEMD2, ST6GAL1, WNK2, LINC02914, LARGE1, C17orf67, TRAPPC9, PLCB1, CPAMD8, LRRTM4, NRG2, PAIP2B, PEMT, CD33, DCAF17, RERE, UFSP2, PADI2, MYOCD,
CLIC5, PP2D1, DELEC1, MAP3K4, MSI2, PARD3B, CSRNP3, AUH, CNTLN, AXIN1, TRPM1, ATOSA, HLX, PVT1, ARHGAP44, PPP4R1L, NHSL1, ITPR1, MCTP1, GFOD1, RAB22A, CNTN4, GALNTL6, CA10, GHR,
NELL1, CIDECP1, ADD2, PRR5-ARHGAP8, THUMPD3, PDGFD, PASK, PGCKA1, ITGAM, EPHA5, NCK2, PCK1, EBF1, ARHGAP45, DSG2, RBMS3, SLC71A1, SYNPR, SEMA4D, TTLL11, DNAH9, CSN3, TMTC2, PRIMA1, PTPRC,
INO80D, UBXN11, DIRC1, HAUS4, TRPC6, PILRA, PRKG1, MBNL1, DNAI1, PTPRM, ZNF229, AGTPBP1, PRMT8, AQP9, ZFP64, LOC158435, ROBO2, SCG5, KCNK16, GNB4, TMEM163, PPFIBP1, TEAD4, LOC284294, SLC25A21,
UBE2R2, DSC1, PART1, LRRC4C, IVD, RPS9, CTIF, LOC100505718, MGAT5B, FAF2, MRC2, TUSC3, COL4A2, SLC35A3, CCND2, ATAD2, BIN3, CRIM1, SEMA3A, BABAM2, CADPS, REPIN1, ABHD17C, COL22A1, PTPRB,
DYNC1I1, ODAM, LSP1, HIVEP3, SLC30A8, SLC4A11, ASIC2, ZNF365, PLXDC2, ACR, MICAL3, NOS2, SLIT3, PALS2, ADGRL3, RIMS1, METTL15, ME1, ROR1, SNHG32, DNM3, BRCC3, EVA1A, LHCGR, KRR1,
C1orf87, OTULIN, ADARB2, ARHGAP18, ANKH, UBE2H, MIR99AHG, FAHD1, ALDH1L1, TRANK1, STYK1, FSTL5, HDAC9, RAP1GAP2, ATP8A2, GRHL2, RIT2, GNB1, GOLM1, HLA-F-AS1, C20orf173, DNAH12, CRYL1, FBXO40, MBOAT1,
FER1L6, HGSNAT, ZNF423, FAM120A2P, SYDE2, IL1R2, CHST11, TRIM33, AGMO, ASAP1, TRIM14, DCAF12, KHDRBS2, PIK3C3, KCNAB2, KIAA0753, KCNT1, NEBL, GSTA3, PDE1B, MREG, MALRD1, DGKH, PDK1, LOC100288181,
PHF2, LOC100506272, GABRA3, PSME4, TTC7A, GATA3, RREB1, CACNB1, FBXO5, FANCD2, YES1, RTN1, LHFPL3, PLPPR5, FBLN2, RAPGEF1, DENND6A, ZNF208, LINGO2, ADGRL2, FGF14, TSHZ3, TGFBRAP1, DNAJC6, FANCC,
FOCAD, COL4A1, SLC17A2, MECP2, ELOVL6, CAMK1D, FNTA, LOC284395, ITGA4, GSTA4, FAM216B, IRAG1, PLA2G2E, LMBR1, ERI3, CHIT1, CFAP96, LOC100505504, CSF1R, GRIN3B, LMNA, CHN2, GLRX, SCN4A, CAMTA1,
LRRC3B, CCDC136, CHL1, WDR25, TMEM233, SNRPN, JAK2, NDUFA11, TLL1, GABRB3, ATP6V1C1, ZDHHC7, ASAP2, APBA1, ADCY2, VAV3, IGSF5, IRAK1, WWOX, SCD5, RAMP1, ACTL8, GGA2, SLAMF1, CD101,
RAB8B, GALNT18, ABCC1, FMN1, LYPLAL1, HID1, FOXO3, PDSS2, KAT6B, LPP, LRRC38, ITGB3BP, CEP295, FAM120B, FBXL18, VIPR2, DNAH5, TACC2, PCDH15, ZNF503-AS1, COX16, TPO, PPARG, SPMIP2, PTCHD4,
C1orf21, XPR1, MYOM3, ENTREP2, SEC24D, LRFN2, TSPAN2, ARHGAP30, LOC100129620, TRIM63, SCAI, DRD3, RAD51B, GRID1, SLC7A7, CAPZB, SLC39A11, PRKCA, RPGRIP1L, AJAP1, ATXN1, EPB41L4B, LRTM2, LINC01618, ZRANB2-DT,
GPC5, MFN1, PKP4, LOC644838, POMK, PRAMENP, TYW2, KIAA0040, CDH23, CNTNAP5, SLC5A7, LRRC75A, MMAB, FRK, NTM, SNX8, SF3B3, IQCE, SDR42E1, DYM, ANXA13, LSM10, P3H2, TUFT1, TFF2,
GUCY1B2, PKIA, ARID5B, SDK1, NALF1, RPTOR, VANGL1, RRP15, PPP2R2C, ALDH1A3, FAM110A, SIDT1, SPDL1, ABCG5, SNAP91, CNGB1, NIPBL, SMIM2-AS1, IRX3, GAA, VPS13C, ADAMTS18, AKAP12, ABCC4, SLC6A18,
FIGLA, WDFY2, EYS, GNG4, DLG2, SYT7, CAST, LGI2, CNIH3, PRR5, MYO18B, CYFIP2, ANKRD2, CNTNAP4, HOOK3, TMEM267, CABP1, MS4A14, SMARCD3, SOX5, LRRN2, SYNE1, SYN3, CEP85, RBM14-RBM4,
ALPK1, BLOC1S5-TXNDC5, LOC650157, GRM8, BRD3, TTC28, ABLIM1, FAT3, METAP1, RAB3B, SNX10, PLB1, TLL2, CDKN1C, CACNA2D1, NFASC, LRP2, EMILIN2, REM2, MAD1L1, COG4, CCDC125, GREM2, ADAMTSL1, OR2B3,
ANK3, VGLL4, FLJ37035, CD274, EML6, ARAP2, RSU1, CHID1, TMLHE, ANO2, ATG10, RAVER2, EYA4, RTL4, C14orf132, PGBD1, PLPPR1, TMEM209, TAC1, GRIK4, PRPSAP2, MYO10, TEK, ANO3, PKIB,
WRN, PCDH9, NXF1, CALD1, DHRS2, LRRIQ1, KRABD5, WDFY3, REEP1, PLA1A, TTC23L, NFIB, NIBAN2, ATP10B, KCNK2, COL1A2, PDZD2, MPHOSPH6, CNNM1, ARHGAP22, KSR2, NTRK2, DLC1, GIPC2, RYR3,
VWA5A, STAMBPL1, PATJ, BTBD7, ATP10A, UBE3B, CC2D2A, SDAD1, NR1H4, SMARCA2, NKAIN3, EFCAB7, NOP16, SLCO2B1, PPP2CB, CSNK2A2, CSRP2, NRCAM, SH2D4B, GRM7, RET, CACNG4, NCEH1, ZNF454, COL9A1,
MCHR1, CLUHP3, OR4B1, MAT1A, EPSTI1, CLPB, RNF217-AS1, BAG6, GRHL1, ADIPOQ, ARHGAP31, SV2B, ACADM, LGI1, FHOD3, LOC100506207, TRPC4, CIPC, ALDH6A1, LINC00466, HIVEP2, ALPK2, DNM1L, STON1, TSPAN18,
SH2D3C, NDST4, EGFR, ARHGAP10, SATB1, GSG1, CRMP1, THSD7B, GNAS, SLC3A1, NEK2, ZNF311, BAZ2B, HFM1, GREB1, UXS1, PSMD13, TRIOBP, FAM53B, PPP1R1C, ABCC13, ITCH, EGF, CTBP2, SIL1,
MASP1, TOX2, ECE1, MYO1H, PSD3, NETO1, LY86-AS1, WDFY3-AS2, THRB, TACC1, RBM28, FAM124A, NOSTRIN, HDX, MAPK10, KIAA1671, PDE9A, BTBD2, PTCHD3, PTPN1, PEX14, LDB3, DSC3, DZANK1, ATF3,
KCTD10, DOK6, ARL15, MBD5, COG2, HLA-DMB, CCDC178, IFT52, ANKRD31, CYP39A1, TNPO3, C8B, ATG2B, MYLK, DEPDC1B, CUX1, EIF3F, PPP1R7, CTDP1, MAML3, ZNF682, NDST3, ZFYVE1, IL17A, ARSG,
MKLN1, GRIA1, CGNL1, SLC22A4, CDK14, GRIP2, DPYD, UBE4B, ARAP3, LIPF, MYT1, F8, CAPN5, CEP192, USH1C, ZNF829, KCND2, TSPAN14, MS4A5, CDCP2, ITGA1, PKP2, TATDN1, AGBL3, EFEMP1,
KCNIP4, CATSPER4, DPP10, RSPH14, TAF4, UQCC2, VWF, TARS3, ADGRV1, MRM2, HADHA, LAMC3, SLC25A24, RAB20, CCSER1, PARVG, MPPED2, HOXA11, GNA12, SHISA6, EMBP1, PRKAG2, EIF2AK4, VBP1, ATF7IP2,
FBLN5, TAFA1, PRIMPOL, FLT3, LOC389033, PDK3, CPNE3, ATP8B4, PRDM16, CCDC3, PCDHA1, PFKP, GNG2, PM20D1, CECR3, COL26A1, CAGE1, CHKA, SSR3, CEP85L, KANK4, PIK3C2G, GLIS1, SLC35F2, ACTB,
SLMAP, DIS3L2, PLA2G4A, LAX1, DTD1, TG, FLACC1, HAGH, INPP1, SNX31, ATG5, ZNF664-RFLNA, CD109, WDR37, CDC42EP3, STARD13, FAM194C, MTNAP1, DIAPH2, MARCHF1, VSTM2B, PGM5, MCM3, SGSM1, SACM1L,
DIRC3, MYO1B, GABRA2, NRDE2, TMEM26, ATRNL1, IGSF21, EARS2, DNAH10, PZP2P, ELOVL7, GAB3, MTMR10, TPST2, OSCP1, ARHGAP23, GLI2, BNC2, SLC6A7, SNX29, IGFN1, ADAMTS17, CPXM2, MSH5, TXNRD1,
RRAS2, NRP2, DCAF8, LINC02389, ARHGAP26, CPNE4, SNCA, TMCC1, CDYL2, TUBD1, OTX2-AS1, FILIP1, ERN1, EPB41L4A, MRPS15, DEF8, SIGLEC7, TXNDC2, AP1B1, OSMR, INSC, LINC00536, RNF139, KRT38, OR6T1,
ZMYND11, METTL25, HSPA12A, HLA-DRA, ENPP6, KIF3A, PRPF31, ROCK2, NBN, KLHL6, TCF12, CIITA, TSHZ2, LAMA1, TMEM61, PHLDB2, KLHL1, PRKAR2B, TTC21B, DNAJC15, ANXA1, LAMP3, SLC6A1, AAA1, PSAP,
GBP2, ZHX2, LSAMP, ENPP2, PDE6C, PDHX, FRMPD4, OSBPL1A, PUS10, SORBS2, LRIG3, SAAL1, TRAF3, TSPEAR, SCARA5, SYT6, IL33R, CAMK2D, CWC15, ADCY3, CRACDL, FERMT1, VCL, STXBP6, STXBP5L,
DGKI, ADGRF5, MCPH1, SLC25A26, NRXN1, HEMK1, TGFBR2, SHLD1, KRT76, CDK7, MYH13, CELSR1, GADL1, MED31, TANC1, DEFB1, FLRT2, WDR7, GALNT13, USH2A, NIT2, MME, COA6, TSPAN19, DYDC2,
ADAM10, TOMM70, EHD2, MYT1L, SACK1B, EEF2K, MLPH, MCC, MAP1B, TTC3, RNF150, THADA, CDC42BPB, SMC6, UPF2, KATNAL1, TRIO, WIPF3, CYTH1, UBD, PCDHGB4, KANK1, ELF1, GRID2, LINC01630,
RERGL, ITPK1, LCT, HAPLN1, RHAG, AKAP8L, ST6GALNAC1, GLT8D2, TNFRSF13B, CRYM, TCP11L2, SORCS3, DCLK1, TAGLN3, ITSN2, TNFRSF11B, ZIM2, MBP, IL1RAP, LPAR3, GRIN2A, YTHDC2, MED12L, OTUD3, HOXA11-AS,
UBR4, OR10G9, AGBL1, SYNGR1, GPR158, FAM178B, INTS7, BICC1, PROSER2, LOC100505918, TOX3, EFCAB13, EXT1, SLC26A11, PDE10A, VWA3B, CYB5A, SETDB2, CCDC93, TSHR, TMEM105, IPPK, TGFBR3, KAZN, GCM1,
GALNT10, KTN1, MTSS1, FAM167A, ABTB3, COL5A2, ATP2A3, SLC5A8, ZNF225, BBOX1, LRIG1, EZH2, WIPI1, SEC22A, DMAP1, CRACR2A, POU2F1, NGEF, ADGRF2P, SNPH, LNP1, SLC17A8, ARFRP1, LIMD1, TDRD5,
TRERF1, CBS, MB21D2, SVIL, DGKB, RUNX3, SPTLC3, CAPG, ADAMTS16, IRAG1-AS1, LOC100506124, LONP2, MED13L, TMEM72-AS1, TGFA, SLC22A5, FGD4, RAB3C, VSTM5, MTUS2, DARS1, CYP27C1, PAMR1, SCYL2, PSMD1,
GRIP1, MS4A7, MECOM, CASC15, SULF1, ZBTB16, COQ6, CEP128, EEA1, CTCFL, SIPA1L2, NOTCH4, FOXN4, SKAP1, KCNJ5, POLR3A, ZNF165

Link: http://jjwanglab.org/gwasdb/gwasdb2/gwasdb2/go_trait/DOID:1307
